# preprotein binding (GO:0070678)

Organism: Mus musculus
Source: miEAA, GO Annotations indirect mature

microRNAs (7):
- mmu-miR-466k
- mmu-miR-466l-5p
- mmu-miR-466d-5p
- mmu-miR-3102-5p
- mmu-miR-1968-5p
- mmu-miR-26a-5p
- mmu-miR-466i-5p
